GO term: cellular response to interleukin-12
Species: Gallus gallus
Database: Gene Ontology annotations
Description: Any process that results in a change in state or activity of a cell (in terms of movement, secretion, enzyme production, gene expression, etc.) as a result of an interleukin-12 stimulus.
Identifier: GO:0071349
Synonyms: cellular response to IL-12
Parent terms: is a response to interleukin-12; is a cellular response to cytokine stimulus
Child terms with annotated genes: interleukin-12-mediated signaling pathway (9)
Aspect: biological process
Evidence codes: IEA electronic annotation

Genes annotated directly (1):
- CD47 (CD47 molecule): involved in, IEA

Further genes annotated to more specific terms (9):
- STAT4 (signal transducer and activator of transcription 4)
- JAK2 (Janus kinase 2)
- A0A8V0ZVG0
- IL12A (interleukin 12A)
- PLCB1 (phospholipase C beta 1)
- IL12B (interleukin 12B)
- TYK2 (tyrosine kinase 2)
- CRLF2 (cytokine receptor-like factor 2)
- IL12B2 (interleukin 12 beta 2)
